Organism: Homo sapiens
Source: Enrichr library ARCHS4 TFs Coexp
Set type: genes whose expression correlates most with the named gene across public RNA-seq samples
Resource: http://amp.pharm.mssm.edu/archs4

Genes (299):
RPS7P8, SNRPEP6, RPL21P1, RP11-313M3.1, SEPTIN7P3, ZNF557, RPL5P12, H3P36, RP1-128O3.6, SLIT2, RPS14, FGF8, RP11-324J13.1, IFT57, ZIC4, COL26A1, SPRY1, RP11-321C24.4, PCDHB2, RPL17P22, AC092933.3, KLHDC8B, RP1-52D1.1, RP11-297B17.2, RP11-53I6.1,
RP11-536C10.1, RACK1, SLC35B1, EMX2, GREB1L, OAZ2, RCOR2, BTBD17, ZIC3, WIPF3, RP11-1042B17.1, RPS20P25, RPS16P9, RPL38P3, TENM3, PNOC, AC007365.4, RP11-93K22.1, EPHA4, IL17RD, RPS27P14, TLE4, CEP131, RPL13, RP11-296O14.1,
RP11-510I21.1, EEF1A1P41, RAMP1, RPS15AP11, RPL13P, RPS10P16, HNRNPA1P40, RP11-36C20.1, NEUROG1, OTX2, CA14, CTD-2312P21.1, ROMO1, SULT1C2, CDKN1C, RP11-546M4.1, RPS24P13, CTD-2086L14.1, RPS24P18, NUAK2, SDK2, RP11-383G10.3, RP11-61F5.1, RPL5P33, POU3F3,
RP11-466F5.9, MORF4L1P5, CTD-2587H24.1, PPP1R3B, RP11-231E6.3, PCDHB6, PABPC1P3, SALL2, GOLGA8CP, MFAP2, RP11-195C7.2, TPSG1, U2AF1, ATP1B3, PHF14, CSRP2, SAT2, RSPO1, SIX3, DPCD, SOX1, CYP27C1, ELFN1, AC004938.5, CTD-2218G20.1,
AKR1C8, BMPR1A, CHCHD6, ABHD11, RPSAP18, TSGA10IP, KIRREL2, AC004383.3, RPL17P20, NDUFB1, RPL3P13, FOXG1, HMGN3, CALB1, CCDC34, NHLH1, RPS15AP18, RP11-20O24.4, C6orf118, CTD-2302E22.1, MDK, WNT5B, HES5, RP11-382D8.5, BNIP3P1,
PRDX2, RPL37A, RP11-445P17.5, TMEM74, SAMD15, RPS25, AL590762.6, EFS, FANCD2, RPS23, RP3-399J4.2, DMRTA2, RPL17P25, TMSB15A, AHCYL1, COL2A1, RPSAP20, DDX47, ICA1L, ANAPC1P1, RP11-325O24.5, RPS15AP40, ZNF219, CPXM2, ERP29P1,
NIPSNAP1, AC111155.1, LYLDT1, RPL36AP10, H3P6, RP11-397E7.1, ARL3, RPS15AP12, KB-1247B1.1, RP11-606M12.1, ZCRB1, RPS23P2, AMZ1, RP11-379B18.1, CDH20, P3H4, GJD2, RP11-697H10.1, RPS2P2, RADIL, PRDM16, ISCA2, LEMD1, RPL35A, TSKU,
AC005786.3, RP11-568J23.1, RP5-849H19.2, STEEP1, SP8, EFNB1, RPL26P30, RPS15AP38, RNF175, RP5-1052M9.1, DCLK3, S1PR3, RP1-200G19.1, EFNA4, ZNF738, RPS17P1, RP11-322E11.1, RPS24P6, TMEM98, MAP6, RPSAP61, RPL36AP43, TSPAN6, CTB-47B11.1, RP11-158M2.6,
RP1-153P14.3, AC105402.2, ZIC5, RPL34P1, RPS4Y1, RP11-215A21.2, DPM3, LHFPL6, PSMC1P8, ATP5F1AP2, DDAH2, RP11-452K20.1, CWC15, RP11-23J9.6, ZNF490, RPL17P51, RPL37P6, RP11-507E23.1, FZD8, PDCL, AC069154.4, BGLAP, CCDC74A, ZIC1, CYB5D1,
CENPV, CDH2, RPL17P1, CHAMP1, PUS3, CTB-50L17.2, RP11-220D10.1, SLC2A1, RP11-654E17.2, SRP14, RPS19, ATP5MC2, CTD-3066C23.1, FEZF2, NKAIN4, DYNC2I1, RPS7P6, SPACA9, COXFA4L2, COX5BP6, RPL17P2, FZD3, RP11-219I21.1, IGFBP2, HDIP1,
RP11-796G6.1, MYO3A, RPS3AP44, USP51, RP11-335E14.1, TMEM88, WFIKKN1, RPL17P37, NOL3, LMAN2L, COX7C, RPL34P34, RP11-247I13.3, GAPDH, CAPN6, CDON, RPL37, H4C3, RPL21P112, BPHL, DYNLT2B, RPL17, RPL13AP3, FEZF1, RPL31P56,
RP11-603B24.1, RNF7, RPL36AP39, ZNF442, HES4, CATSPER2, HPSE2, OTX1, DHRS12, AC004129.9, RPL36AP55, SOX2, RPL3P4, ZNF765, RP11-793K1.1, RPL6P30, LGI1, REC8, CEP57L1, RAX, SPCS2P1, COL4A6, RPL13A, RP11-64K12.1

Gene set: DMRTA1 human tf ARCHS4 coexpression
